Organism: Mus musculus
Source: Alliance of Genome Resources disease annotations
Evidence codes: IEA electronic annotation

Associated genes (1):
- Mesd (mesoderm development LRP chaperone): implicated via orthology, IEA based on MESD (Hsa)

Disease: osteogenesis imperfecta type 20
An osteogenesis imperfecta characterized by osteopenia, skeletal deformity, and both healed and new fractures on radiography that has material basis in homozygous or compound heterozygous mutation in MESD on chromosome 15q25.1.
Identifier: DOID:0111849
Synonyms: MESD-RELATED CONDITION; OI20; osteogenesis imperfecta type XX
Parent terms: is a autosomal recessive disease; is a osteogenesis imperfecta
